Frontal_lobe (part 3 of 4)
Homo sapiens, Enrichr library Jensen TISSUES

Set type: genes or proteins expressed in a tissue or cell type
Resource: http://tissues.jensenlab.org/

Genes, continued:
SNX2 PPP2R2D ESAM EML2 LMF2 NIM1K AKR1C2 SLC25A12 ACOT13 FBXO32 SPTAN1 CARHSP1 RPRM MYPOP TFB2M STK31 ANKRD10 GRM8 KCNH3 RXRA BRAP NDUFC2 IL16 DDX60 SLC25A3
EVI2B GPC4 GAS2L2 FBXW5 CORO7-PAM16 TICAM1 NUP62 B3GNT6 BRI3BP HDAC2 COL18A1 RTL6 DCUN1D1 COL28A1 MBIP FER1L6 DCUN1D3 GPR61 CCDC43 MAST2 NR1D1 WASF3 UBE2D2 GRIPAP1 TSPAN7
C1QTNF4 BPHL FAM131B CHAC1 COMMD1 PCDHB13 TMEM70 TMUB1 ZNF45 RNF19B HBA2 LPXN TXN2 SHD ADCK5 SLAIN2 DNAH8 ACO2 AHSA2P CHRNA5 TRAPPC3 THOC5 EIF2B5 TIMM9 HDHD3
MIOS TUSC2 ZNF700 CDK5R1 SF3B5 SEMA6A STMN1 APIP NQO2 PKP4 CHCHD4 ATP2A1 ALG5 IL34 PSMD2 RWDD2A PHKA1 TCERG1 AMOTL1 ISCA2 LPCAT4 TBXAS1 B4GALNT1 GPC1 APEH
ARHGAP5 RNF43 RGL2 ZMYM3 PARP6 SPAG11B AKR1C8 LZTFL1 ZNF488 PDE1C ABRAXAS1 SF3A1 POFUT4 ERBB4 POLR3E RFT1 POSTN PEX26 DIP2B CAPN13 CACNG7 SUMO2 FAR1 TUFM WDR45
SLC12A5 FGL2 P2RX6 ABCF1 AKAP6 U2AF1 TBC1D3 ZDHHC1 AVPR2 ELN ZSCAN20 CUL4A ATRAID GNPDA2 POTEJ TMEM60 SYBU ABHD4 LRRCC1 MRPL10 FAM117B INSR TMC5 NAMPTP1 TUBB6
VOPP1 MRPL54 MNDA CCT6B RHBDD1 RENBP PIP4K2B DNAJC25 NETO2 CEACAM1 DYNC1LI1 CLPP MED21 STRADB SBF2 TTC7B MRPL36 LYZL6 GOLGA8N CNIH1 NKIRAS2 S100A4 SSBP3 ITM2A UAP1L1
STXBP3 PDAP1 CHRD PPP1R16B H3-3A TRIM28 ONECUT1 POC1B RMP64 GAL3ST3 GOLM2 KHDRBS1 ABCC10 TRPV6 HNRNPA0 PTTG1IP GPR37L1 DOLPP1 TUBB8 TFAP4 SUPT20H TPPP MPPED2 ANKDD1A BBOF1
GABPA NOP14 MYO1D MRPL11 RPN2 TEKT3 CAPN2 CYSLTR1 C3orf80 DMAC2 SUN1 BRD1 MRPS2 MRPS6 CSTPP1 HCN4 SAP30L WDR13 MT1A COPS7A DHPS MYH8 CAMK1G DELE1 SRRM4
NEUROG2 SIVA1 SNRPB BBLN NCOR2 ETFDH TIMM21 LYPLA1 RPL27A UTP3 RRAGA CYB5R2 CADPS2 AMER3 FUT2 CAMKMT PTPRM TSPAN6 PRDM10 MPPE1 FADS1 PRPF4 ZER1 ZNF653 BFAR
NANS DLG4 ZNF660 ZNF780A NBN TMEM63A SSBP2 LMX1B MAGED2 ELAVL3 P2RX5 SLC17A2 NDUFC1 CPSF7 CYP27A1 NAA10 YIF1A CCN2 HIVEP3 STK26 RTN4R SHPK CPE NECAB2 NSUN2
PUM1 TCAIM TULP3 BCKDK PTGFRN LRRTM4 CCNL1 ZNF622 KCTD1 RLBP1 CENATAC ELP1 STX6 RAB5C AQP11 KIF27 DNAJC11 ENTPD1 MARCKS ZNF506 SKI MED29 MYSM1 COX4I2 SH3GL2
AP1AR SEMA5A ADAMTS3 GPCPD1 GREM1 ARHGAP1 NUBP2 TM7SF2 HRH3 CFAP263 ATP5ME DCTPP1 GNA13 MAN2A1 NDUFA1 ZNF311 USP6 PIP5K1A TET2 DPP8 CTNNBIP1 ZNF692 GPAA1 IPCEF1 SRSF9
LCP2 PLIN1 CNOT8 HSPA12B SLC24A3 PTRH1 ERGIC3 RPS26 FERRY3 ADAMTS10 CPT1A TP53RK KRT36 RAB40C MCC POLR3D CWF19L2 OBI1 DUSP23 ZNF383 PTPN3 LARS1 FAM135B RBM22 JPH1
GGTLC2 ARHGEF9 PROX1 PSPC1 GFPT2 CDH15 MARS2 ZNF688 DAPK2 ARHGAP25 ZNF608 RAP1GAP CCDC106 TBC1D17 DSC1 ZBTB43 SF3B2 FRMD8 PLSCR1 CLDND1 RABIF DET1 FAM86B1 NRN1 MBNL1
HHEX NMBR MORN4 ING2 POLB PRPF39 SLC25A10 TM9SF1 NIPAL3 NCEH1 PABIR3 CPNE6 HMOX2 ATP6V1D CFL1 MTR USP31 RPS6 ZNF292 FUS PPM1F ZNF808 HECTD2 EFEMP2 LRP3
ENPP3 GTF2F2 ELMO2 RAB29 ITPK1 DHCR24 NOC3L ZNF317 MANEAL DDX50 CLEC17A SF3B1 RHOA FMNL1 HDAC7 PRKCH GALNT13 ARHGAP23 ABLIM1 SNX13 PSMB3 ANXA8 CKAP4 SULT1A3 GABRA2
NDN NRCAM BCL2L1 PRAP1 RABEP2 TBPL1 MRO RUNDC1 SSTR1 ALDH5A1 DHX37 HNRNPK DEF8 VTI1B CLASP2 CFAP61 ECSIT PNMA8B REPS1 RPS6KB2 LAMC3 SPRY4 NEGR1 RBMX FASTKD4
STK40 TGFA SAP30 VPS13C STPG1 PROCA1 PKP2 C6orf47 USH2A TCEAL3 STARD4 PAK3 ATF5 RPSA2 RHOG HMGN4 HMGB2 HSD17B6 CD44 COQ10A CBX7 OTUB1 HSD17B14 YAE1 PLTP
INTS6L KLC1 FERMT3 DRAXIN SELENOF TKFC KIAA0825 ZNF595 MVB12B USP28 STK16 PSMD10 PVR TCHP BNIP3L ITGB8 TRA2B POLQ ANKFY1 OXT RETREG3 PEX13 APOL2 RFX5 VLDLR
MSANTD4 KRT10 PPIAL4G PLIN3 GOLGA4 NME7 SUPT6H TRIM51 NSMCE4A IFT54 STAT2 SERPINH1 IGFBP5 GPBP1L1 FAM167B ATP9B BTF3L4 ZNF417 CNTROB TENM1 MIGA2 SNX10 MAK16 CASKIN1 NTSR2
DNAJC10 JADE1 TYW1 KLHL11 ALG9 SHROOM4 FHIP2B UAP1 LAS1L SYP ZRSR2 EZR FLII EIF5 FGFR2 ZNF490 ASTN2 ECHDC1 CYB561D2 NSUN6 CYB561 H3-3B ZDHHC16 CCDC136 ZNF560
MBTPS2 FAM20B CALML3 PIK3CA GPR146 EXOC4 COX6A2 TUBA3C COX7A2 CHMP4C CRTC2 CCNT2 GABRB3 CNTFR TSC22D2 AOC2 BET1L GNA14 TOP2A GAPDH TMX2 DNAJC9 NUCKS1 NDRG1 FSTL4
HBA1 SMIM7 HRH1 GMEB1 ANAPC13 EIF4B M6PR CP POLRMT NUDT5 KIF24 KCNJ12 CDK5 SLC25A42 RGS7BP PHF3 SDCCAG8 SLC25A24 OGFR HNRNPDL GLMP CTIF KAT8 HMMR CZIB
FAM20A GDAP1L1 RAB25 MARCHF8 RAPGEF1 NKAP RERE SYT11 EIF4E2 RAD51B STK33 UQCRC2 LRTM3 TMEM62 FOXP4 RPP25L PITPNM3 KCNQ2 ETFRF1 WDR33 PPP6R3 ZFAND2B SIAE B3GAT3 PLEKHA3
ARHGAP28 ZRANB1 FSIP2 SV2C ZNG1A SNCA TP53BP1 SCFD2 METRN ITFG2 MZF1 GRM2 TCF15 QRICH1 CDH12 PCID2 PPHLN1 PHLPP2 FAM184B DNAJB7 MAP3K6 LNPK SYK PCDHB10 DENND6A
COL6A1 STK25 B3GNT5 GSS ANKLE1 OGN ACAT1 MLLT11 RRS1 NMT2 HTT RBM19 CUTA ATP6V0D1 RSBN1 TECR MUSK CHMP1A NAPEPLD AAAS C1orf216 RARS1 ALDH9A1 RBM12 LIMA1
DBNL ZNF687 TTC33 EPHA7 AKR1A1 ZNF791 RAPH1 RPS4Y2 RASD1 AKT1S1 PREP GFUS BFSP2 CFAP298 CUL5 ORC1 GPAT2 TSEN2 CHGA PHKB TRAPPC9 FUNDC1 TERF2IP NDUFA5 TOP3A
NRG4 SCX POGK SLC13A4 ZFP2 VCF1 SCO2 ANP32D CASTOR2 WBP1 RRP12 CLPB NUP205 PLEC GTF2IRD2B FKRP CWF19L1 CCK CABYR SAP18 NAF1 EMC1 ZNF362 C21orf91 PLCXD3
SLC66A2 H1-10 ZNF664 SYDE1 NXPH2 DIP2C-AS1 NPM2 MYF5 MYH14 GAPDHS H2AC17 PCDHB3 API5 ATP13A1 TCFL5 CNST KCNA3 RFPL2 CRMP1 RAB4BP ENC1 GIMAP4 H2AX CACNG8 H3BQZ7
TMEM177 HSPA6 ABCF3 TIGD4 FXR2 LY75-CD302 RNPS1 PICALM APBA2 GFAP ACTR1B NDFIP1 RAB8A TMOD2 TMSB15A NUP85 DDAH2 ZCRB1 TUSC1 TULP4 CADM2 ATRIP ANKRD2 PRMT2 CNTNAP1
SLC17A6 LINC03124 FKBP1B ACE GCOM1 PTBP3 SGK2 DUS3L JMJD8 MAP9 PCCA FHAD1 NAA11 AGBL5 STARD7 STPG4 IER3 TFIP11 EXOSC10 PPIP5K2 FCGR1A ASB14 DOCK9 SNAP47 TSR3
RALA TMPO SEZ6L2 MTFR1 YWHAZ NOP58 HOXD9 MFN1 TNFAIP1 RCN2 USP53 CD151 FOXRED1 DHFR2 IVD GOT2 APEX1 TNFSF9 H2AC4 TEAD2 SAR1B SAYSD1 CDKL1 AKR1E2 TENM4
CAPN1 BABAM1 CEP192 KCNC1 MN1 FLT4 TRIOBP HNRNPM TMTC2 KCNH2 NREP ANKRD17 HCN2 CFAP36 MESD MAP1LC3A CPA5 AHCYL2 CDC50B VPS37B MAPKAPK3 ACTG2 TOR3A UTP20 ABCG4
PORCN ATG16L1 PABPN1 DIO2 OXCT1 POLDIP3 PPARGC1B CYTH1 SRP9 SIN3B CCKBR NRBP2 BROX RTRAF DEGS1 C1GALT1 OSBPL1A ZNF431 FASTKD2 ALDH1B1 OR8U1 G6PD GLCE SLC6A12 ARHGAP39
USP5 AADACL2 PLCH2 GZF1 BCS1L NDUFA8 RIN2 ANO3 TSPAN15 SPCS3 RNF144A CD1E TNFSF4 BOLA2 ITGA7 FLG RFTN1 NRGN TUBB2B RPS14 CASP2 ZC4H2 PPIE DNAJA3 SGPP2
XPOT NLGN3 NSA2 SLFN14 ALDH18A1 ADAR NTNG2 CHMP4A MINPP1 LIFR PSMA8 AUP1 ZNF813 VASN CELF6 CCDC28A CTNND2 APBB1 ZSCAN2 NARF MARCHF7 RPA1 ZNF714 HNRNPA2B1 SERTAD4
SIX4 TOMM5 ATXN7L3 CHST10 HAT1 PLCE1 VIRMA PCDH7 TMF1 COX6C PTER TMEM242 TOP1 GIT2 ZNF599 CCDC146 TCP11L1 PAIP1 COP1 FOXL1 GPALPP1 OGFOD1 S100PBP MRPL19 STIM1
ZMAT2 SFRP2 KDM5C GPX4 GSTT2 GMDS ST3GAL2 MT-ATP8 NUDT11 STK11 PSEN1 HTATSF1 TEX14 ERGIC2 CDK18 TUBA1B ARL3 RGPD3 TBC1D5 PROSER3 PPP1R26 ATP6V1E1 RAB3GAP1 SMARCC1 PSD3
EPS8L1 H1-6 NR2F2 SUMO4 ACTN2 WDR74 SYNDIG1 POLI DCP2 SNAPC2 ALLC CCP110 LPIN1 PSMB1 CTRC CENPI DCUN1D5 MTF2 SELENOI NT5DC1 SSH2 TYK2 YME1L1 TDRD5 ZKSCAN1
USE1 RELN PEX5 RAB30 ENOSF1 ENSA DRC4 ALDOC BRPF1 OGFRL1 RPN1 FAM120C TSPO NAXD DDX39A AP2B1 SLC10A3 KIF12 IMP3 DMD MRPL14 KRT80 NDUFA7 VIM DDX19A
DDIT3 PLEKHF2 PDE6D ARPC5L CFAP53 STX1A TMEM130 KRT5 RAB24 IRF9 TOMM22 TEX10 SPRYD7 CRYBB2 NAGLU RUVBL1 CWC27 SMARCA5 GYS2 MAP3K13 DNAH1 PRUNE1 IRX4 LIMD2 PTPN13
BARHL1 ABCC9 CHRM1 STEEP1 CD83 RRP9 ULK1 RAB22A KLK5 PJA1 CYLD ACOT9 TMEFF2 SETMAR SCLT1 APRT TPTE XPNPEP1 CDS1 COPS9 MPP3 NOTCH3 GLRX3 ALDH1A3 CCDC61
KRABD4 SALL4 ATXN1 STARD8 PKMYT1 SMARCD2 PPIL2 PSEN2 RNASEK-C17orf49 PAK2 CGNL1 GIGYF1 CNNM2 CYP4F12 SELENOM GPRIN3 Q4VWZ7 SH3BP5L LPA CELF2 CMTM1 PABPC1L2A CDC123 B3GALT2 TWF1
ZNF106 SLC23A1 MEGF9 CPT1B HERPUD1 AEBP2 SGCE YPEL1 METTL13 SIRPG WWC2 SORCS2 MARCHF1 SV2B SULT1A1 NXPE2 HARS1 HS2ST1 ELOVL5 TDG FGD1 NDUFAF2 MOBP RAD52 YIPF6
LAMB1 GNB4 TRIM9 ADCY2 SEPHS2 ELP6 ITIH5 DNAJB12 ALKBH4 NEUROD2 ATP1A1 GPR101 DHX15 PICK1 CHM UBR4 TXNDC9 TENT4B GOLGA8B ACVR1C SLC31A1 TMEM141 XIRP2 GATA1 CCDC6
NPY2R ARHGAP20 MTHFR COQ2 ZNF121 KIAA1217 SLC7A8 CXCL16 HAUS4 ANAPC7 NF2 EIF1B LDHAL6A DAAM2 ZNF264 ATP2A2 TNFRSF21 PFKFB2 TRIM59 PIGZ RBM15B LRTM2 ARHGAP44 LRRC40 RABGGTB
UBTD2 PGAM1 MIEF2 GLB1L2 MYH13 TFR2 MAPK10 FAABTP D6REZ9 HSPG2 SDHAF1 QPCT COX15 IL1RAPL2 C17orf75 ZBTB4 PLA2G4C C16orf89 MT-ND5 TUBB2A BRICD5 NUMA1 GABRG1 EP300 TRIQK
MIB2 CDK15 IRAG2 KCTD2 TSPYL5 ACO1 DYNC1LI2 FLCN MMADHC SLC4A4 JAG1 HTRA2 CCDC88C SLC35B2 METAP2 SPATA6 GSTA4 KIF2A CDIPT GLDN JPH3 EFNA5 ELOVL2 UBE2L3 PAXX
CROT RFXANK ARL8A PPP1R3A NHSL1 GNPTAB ICAM1 INPP5F TAF9B KIF3B FBXW11 AKR7A3 PCDH10 COX6A1 DDR2 CTNNA2 MAP2K3 MED15 TRIP11 CCDC34 SLITRK2 TECPR1 MAML1 HHATL TSPAN33
ACOT2 NUP214 PPP1R1B TOMM34 DAGLA H2AC14 TOX2 CD200 GLIPR2 FSTL1 TBC1D30 BRINP1 POLN SUB1 CHN2 TMEM160 MYO5A ITGA10 TTC9B KLHDC3 STAT3 SCD5 RHEB GPS2 GCFC2
COX7B CCDC180 DPYS MPI LMO4 C10orf88 ORMDL1 PABPN1L NYAP1 CRY1 PODXL WDR7 LONP2 KIF3A TNNI3K HPS4 CIAPIN1 OSBPL7 SLC35E3 AWAT1 TCERG1L PRCP EIF3L PTPN5 ZNF367
ADPRS SURF4 TSPAN17 CFH BLCAP PKIG CELF1 H6PD NOLC1 GGT1 SNRPE OLA1 BRME1 SEPSECS PRR13 DNAJC7 PSG11 MRPS34 ANKRD50 IFT22 MAT2B CLSTN1 DUSP9 UBE2C IHH
ANKRD46 RABGAP1 AMOTL2 MSANTD3-TMEFF1 SLC44A2 CITED2 LITAF ATCAY HSD17B11 GRIN2B COASY TSC22D4 DOCK3 ACYP1 NHP2 ZC3H12C GAP43 CLASP1 YY1 PLIN4 HNRNPR A2M SLFN5 PMS1 EHD2
CLSTN2 WDTC1 AHNAK2 OSCP1 AGR2 ACTL7B FICD MCMBP CHRNE ZNF471 AKAP11 MT-CO2 RGS17 AKR1B10 SNX6 C1orf52 ARV1 LZTR1 ABCA3 ITGAX KCNS1 PARVA COPZ1 ACTC1 PANK4
EFCAB7 MTMR12 LRIF1 TAX1BP1 LHPP SLC35F3 AHR FAM222A MYH1 CRPPA MVD ANXA1 MEX3D NEK9 RPL13A TRRAP SC5D GEMIN6 CLVS1 SEC14L1 CCSER2 ZDHHC21 MTSS2 MAIP1 KPNA5
NR1D2 SERPINB9 NEK3 CDKN2D PHGDH RAP2C SELENON MYD88 BCAR1 XPNPEP3 SERF1A EDN3 SCN5A WASHC3 DXO GATB TAFA2 SLC39A4 CXCL1 NCAPH2 RAD51C BCAP29 NNT F8A3 PHF5A
AMY2B PIAS2 MTMR9 ARHGEF12 TENM2 VKORC1 TANC2 AP5M1 PNO1 CYTH3 TMTC3 BFSP1 MTSS1 RAB33A TMEM9B CAPZA2 SNRPD3 RALB MTFP1 ENO1 TTBK1 MMP3 H2AC25 LHX6 POMGNT1
OR11A1 TUBB4B TRAK2 KCNV1 EBF1 CLIP3 GBA2 LOC100996643 ICAM2 HOXD1 CNOT10 EFCAB8 GTF3A TUBGCP5 PPP1CA REXO4 ZNF649 TRERF1 IGFBP2 XPO4 DOCK1 RGPD1 MLH1 WBP11 MAP3K4
KCNJ2 HOXA5 SYCE1 SLC38A1 HOPX CLINT1 WIZ NAV1 MKNK1 DOCK7 CACNA1I CSNK1G2 BAZ1A H3C2 RNPEPL1 NCAM1 NDUFAF7 LTBP4 NUP50 VPS13D KCNT1 TNRC6A PFKP CAPZB MGRN1
ARB2A FAM199X DGCR6 STAB2 DNAH9 UNC5A HSP90AA1 WIPF2 NPC1L1 RAB28 PFDN4 MEPCE POMGNT2 AGTPBP1 HDHD2 KRT26 ORC5 CDC42BPA LMAN1 YBX3 HEY1 UBAP2L CDK20 PPP2R1B NPTX2
ZNF146 EXOG CLEC3A CENPA NFIC VMA12 ANP32B ADAP2 GRIA2 SMARCA4 FKSG49 AHCYL1 EXD2 LTF HS3ST4 SRM ITGA4 NASP URM1 MYOCD DNAAF5 GABRA5 PRXL2B FZD7 PPP1R15A
ANKIB1 TIMM8A MPC2 GART NDRG3 PPP2R5A CCDC175 POMT1 THRSP RCAN3 Q9HAZ8 ATRX ZNF358 BSDC1 KLHL5 WDFY3 LIPA BLOC1S1 HBG1 DDX6 TMEM151A MORF4L2 GIPC3 HSPH1 PIP4K2A
DAAM1 DMKN SPTLC3 ARHGAP35 PCDH11Y SPSB3 TTYH1 CNN3 GAD1 RPS11 TAPBP MED7 FGB GNAI3 CYP51A1 SETX TIAM1 SNX25 CYP2J2 NTF4 KDM6B RASA3 NALF2 RPL24 CDH4
FBXO27 KCNK15 IKBIP SYNC GIT1 ELAC2 RASGRP2 FOXK1 DERA ENPP2 GYG2 PPY RHOBTB3 SLA AKAP9 FAM81A CS SMARCC2 YWHAB SNRNP70 NFS1 PHF21B ANXA4 TRAPPC8 MED4
ABCB1 H2AC11 ARHGAP10 OTOF TRIP4 INTS10 B3GAT2 KDM1A MYOG ZNF597 NRG3 PARS2 UIMC1 FBXL17 BAG5 NAPRT ZXDA LMNA CTTNBP2 FABP3 C8orf44 PACSIN2 FTL RPL39 APC
HLA-DRB1 BANF1 SEZ6L CARS1 ZNF454 RNF185 PCDHGC4 AKR1C1 TRIM68 PSMD3 KLF6 PNPLA5 FNDC4 DEDD2 NIPA1 TMEM145 LZIC PRMT2IP AKT1 BPIFA3 EIF3M SLC25A26 XPO1 MRPL27 ZDHHC23
CEP41 SIRPA FBXO2 VIL1 TRAF3IP2 GTF3C4 EFR3B NABP2 SPG11 TMT1A HARS2 EDEM3 H2AC8 UTP25 GRM7 CD2BP2 MBD2 WDR36 ARHGEF2 ST8SIA3 DDI1 MKRN1 AHI1 PODXL2 FGF1
TPM2 LHFPL2 TET3 FAM131A ARMCX2 RIMS2 SHROOM1 TFAP2E NEMP2 PTGR1 CSPG5 TMEM120B ATG9A VPS72 COL4A1 SEC31A TRIO ATP6V0C TCF20 OLIG2 BUD23 ATP2B4 TIMM29 ZFP3 BAG1
HK3 FBXW7 ATP1B3 THYN1 CARNS1 RCAN2 FATE1 SMIM43 PSMA7 MAP7D1 TLNRD1 DDIT4 CERS4 ACVR1 SPTY2D1 GNG7 OXSM IFIT1 KCND1 ABCE1 NPAS4 ANXA7 SERPINB6 ZNF546 GPR137B
TPCN2 USP7 ZNF524 COBL ZNF213 AK5 SYS1 ORC6 SFXN1 KDSR FLNA NHERF1 SLC25A31 SBNO2 CYP4F2 BAG3 HMGCLL1 DAB1 CEP57 RAC3 FXYD6 BCL2L13 EML5 TLX2 RPAP3
DNM2 SLC25A46 PI4KA EP400 LTN1 WDR37 TLK2 DDX46 ANKRD18A DOCK5 SCYL2 ZFYVE1 ABCA9 ATG5 TLE3 MYRF CHCHD1 CLIC4 ZDHHC18 PARK7 MRPL46 NGRN PLEK METRNL G2E3
DMPK SMCO2 PSMC3 PHF21A GCHFR ST6GALNAC4 USP15 SH2B1 ADNP HNRNPH2 ANGPTL2 LMNB1 GAREM1 TOP6BL RBM25 SMARCD3 HCFC1R1 VDAC2 FAAP100 PPIG PRRG3 ZNF527 GET3 FN3KRP GUCD1
BAG2 LYPLAL1 ADGRF5 CELF5 IBA57 TGOLN2 SUGP2 SH3BGRL3 KPNA4 CA14 UBL4A DPAGT1 THRB TJP1 GOLGA8O HEATR5B SCAF11 NET1 RIPK2 HSPA1A RPL27 ETHE1 NOA1 NTNG1 SLC25A25
DLX6 CRB2 UBE2M SLC29A1 GYS1 AIMP1 MAPK7 SCYL3 G3BP2 PITPNM1 NUDCD2 CIZ1 TMEM222 ERBIN LNPEP TMEM237 PSMF1 LYSMD1 LCE3E KIAA1143 TAF3 MUTYH ALG10 ZNF181 PBRM1
APPBP2 GABRD MME ZBTB10 TCEAL8 RPL9 THRA HLA-A CLTB ERCC1 ANKRD53 HSDL2 NDUFAF1 TNR EIF2S1 STK17B YS003 VWA1 KIF13B L1CAM DHX36 CIBAR2 RHPN1 FLRT1 SFSWAP
TRUB2 VPS53 EMP3 LSM6 PSMB5 SLC35E2A GBF1 JUN CDH13 ARHGEF7 ZNF90 MAP3K10 KNSTRN ATXN2 SLC5A3 KIN CHTF8 TTLL7 USP12 ODF2 ACTB FBXW10B TRMT11 SKP1 OTUD5
SCARA3 LEMD2 RNF8 CAP1 KRT6C SYT2 MGST2 ASPRV1 TIPARP ASB8 EPHX1 MAP6 LHX1 WWP2 DCAF16 RFK SLC25A18 AMDHD2 TTC6 CYBB SOX21 PPP1R14A NAA30 LTBP3 MAPT
ZNF337 TAF11 EEF1E1 DEFA3 LAMP1 RHOBTB2 TDRD7 STUB1 ABCC4 RABEPK SPATA19 RASGRP3 MYL7 IGHMBP2 ZAR1 RTEL1-TNFRSF6B SLF2 PPIL1 PRKCSH MCFD2 PRSS1 TRMT10B ZC3H12B WDR20 WBP2
LMO3 GASK1B NAAA TMEM230 LACTB2 GPD1L TMEM240 SUSD5 NEMF CGB5 DDHD1 PLXND1 AK9 NDUFB3 IFIT3 SLC25A36 PREB CTTNBP2NL PTH1R L2HGDH SLC35A1 NDUFA2 ITPR2 CCDC27 MPHOSPH9
MUC2 HAPLN4 PSIP1 PTPRK PRKAB2 ATP5MC2 LGI1 LAMB4 S100A11 WDR89 CDCA3 NPHP3 RPS15 RNF40 NBEA FCER1G WDFY1 DVL2 TOMM7 STAU2 DISP2 MPV17L2 CKMT1A ZNF256 PLCB2
PACC1 CD14 ZNF76 IFT52 POLR3B TYW3 ZNF92 IL27 POLK TTC17 ZFAND1 VMA21 SMAD4 LRRC14 ASCC1 METTL25 FAM3B LAMTOR4 EIF2S2 ETV1 RPS9 ST6GALNAC6 PNMT TRIP10 ARMH3
GALC SLC38A7 WDR54 PPP1R8 TBC1D10A KRT19 COL12A1 RHBDL1 IER2 PCBD1 GNAO1 POLD2 TRIR AASS NAE1 SLC38A5 ING4 C8orf82 RPL4 JADE2 PAPOLB PCP4 SYT1 XYLT1 TRIM56
PPM1G GOSR2 CTPS1 CHD5 SURF6 DHX35 GALNT2 DUSP11 ZFAND6 JAKMIP1 ARFGAP3 ARRDC3 DLGAP1 RYR3 CAPN9 HNRNPA1 SRD5A1 SERGEF MAGEE1 MCAM RECQL PTDSS1 LAMTOR2 MAPKBP1 LUM
ANKRD16 AREL1 SLITRK5 POPDC2 RGS10 NRXN1 LOXL1 KIF17 CPNE9 XAGE3 PCDHB6 ADGRA1 ZNF672 CD79B DNAJC13 SLC33A2 ZNF319 FRS2 MST1R TLE4 CEP85 MTRFR OXNAD1 RPLP2 ARHGAP26
DEFA1 RTN1 PIGG NRIP2 LSP1 KIF9 TNNI1 ABCC5 PITPNC1 SLC31A2 HDAC1 LRP1 DENND1B SDR42E2 ZNF219 GAD2 EIF4G2 RNF6 SMG6 CDKL3 CREB3 RWDD1 TFCP2 SLC15A4 TTC19
EFHD1 HSPA8 MFSD1 LGALS8 KRT28 PEPD CDC42EP3 TSHZ2 EXTL2 SLC3A2 ZXDC NIN NTRK1 PHC2 SEPTIN5 CLVS2 GPR141 DNMT3A APCS NAA80 MTRF1 PES1 LCMT2 PCGF5 SOCS4
NAP1L1 POU3F1 LAMA2 RPS12 KIAA0319 SERPINI1 SNCB TIMM10B CSNK1G1 RAB11A H4C3 ZIM3 MID2 STK38L PLEKHG3 RPA2 KRT77 TMEM185A KANSL1L SDCBP2 PHIP WDR17 SRR KHDRBS3 ZBTB47
NPHS1 ANKRD28 PAQR8 TINF2 H7C1X1 MRPS12 RAB11B TGFBR1 FBXL19 VCPKMT KCTD17 TM6SF1 TOMM20 PDK2 KDM4A DSTN SH3BP1 SHANK1 DGKA ARHGEF4 NCS1 PEX12 MSRB2 PPDPF RNF168
LANCL1 FSD1 EIF3D COQ4 MOB1A VAT1 SEMA6B H4C9 ETS2 WDR70 PCDH20 ERI2 ATG16L2 ARL5A CTNNBL1 NACA BUD31 WWOX AKAP19 CSNK2A1 AKR1B15 CDR2L RTN4RL2 TWIST2 COTL1
MED12L SF3B3 MCAT SUPT5H MARS1 CTNND1 MSI2 GUCY1A1 CAP2 PARD6A PLXNC1 ZFP28 APOC2 TRANK1 PTCD1 KYAT1 GRIA4 SGF29 PCDHB4 PLEKHA5 LRFN3 LRRN4CL PTPRN2 SEC14L6 SSRP1
TPR ABHD11 PSKH2 CNEP1R1 MYDGF DTNA BIRC2 HIPK3 NKTR FMR1 SUN2 ALOX12B GSPT2 PSAT1 NOB1 MRPS7 PIGM SEPTIN8 MUSTN1 RPS13 CHML RBBP6 PPM1M USP4 AKR1D1
ACTG1 TRIM24 MLLT6 DOCK2 CERT1 QPRT SLC27A1 RNF169 C1QL2 RPS19BP1 RIPK4 OPA1 CYP2A7 TGFB1 TRPT1 ABR METTL22 CXCL2 DAPK3 FOXC1 TIPRL AP1S2 UBE2E3 INO80D MIGA1
H2AC18 BLTP2 PGD SFN DOP1A MLNR CCDC107 YTHDC2 NPAS3 RPAP2 FAM168A MMD2 ELMOD3 LEMD3 SNTB1 XKR6 PLEKHH3 AP1S1 NUP188 H1-5 GOLGA8Q CFHR1 DCTN2 TSFM STX3
MTARC2 SLC25A13 TNPO2 ERCC6L2 SPNS1 ACTA1 RELL1 CHD3 PLCH1 BICRAL KRT73 GAMT ASAH1 ABCC6 TUT1 CARNMT1 UBTD1 CALM1 ASIC4 NFX1 MAP2K4 DZIP3 TMEM186 EIF4EBP2 GCC2
ZBTB14 DOK6 CCNG1 RICTOR NUGGC KLHL42 PAICS RPL10A UBR3 DPY19L1 TAOK2 KRT76 TRIB2 LAPTM4B CSRNP2 OR2M7 HERC3 DPP4 TGFBRAP1 CTDSPL KLHL28 MYL9 NAP1L3 ANKRD12 TMEM236
SDHB HAVCR2 GET1 CKAP5 FCMR DTWD2 MANF PTGS1 PPP2R2A MOB2 RIPOR2 PLSCR3 KIF26B FARSA DNAJC30 ZNF764 APCDD1 PPP6R2 LEPROT VEZT SCARA5 TMEM127 ADSL TRAF6 OPA3
H2BC17 ZFP64 PPWD1 EBAG9 RNF39 RPL18A NELL1 TMEM260 NCSTN GLDC NENF TRAFD1 ZNF689 GALNT1 ADGRB1 FABP7 STARD9 WNT10A ZBTB33 SEL1L FZD4 TACO1 PUSL1 TRPS1 LDHB
ARC BCORL1 RHBDL2 GULP1 MED1 FAM27B SIGMAR1 PTPRQ PPP2R5C CDC42BPG NCAPG SCN10A KANSL1 DUSP7 RPL36A XYLT2 AKIRIN1 EPB41L3 PLCXD2 CPSF1 CHPF CTTN APBB1IP ANP32E SMIM14
KCNB1 IRF2 ACP1 IFT57 H2AC16 COX7A1 PRMT1 SSB GPAT4 NCKAP5L MAST1 PLEKHM3 KBTBD6 SPZ1 MPO FLRT2 AP5S1 GIMAP6 SEBOX COA5 MRPS23 CAMK2G OXA1L PARD3 ADAT1
NHSL3 SOX5 SLC4A2 TMEM116 HDAC9 THBS3 B4GALT3 IGSF9B ARMC6 EML6 ABCG2 MELTF YJU2 MRPL28 UNC119 HSD17B8 FTO LSS CAT VAMP2 COPS6 RAG2 STRIP1 GDI2 SDF2
ANKRD36 CEP70 RNF175 LONRF2 CELF3 ABCC2 ALDH6A1 MPZ EHD1 MAP6D1 SEMA4C RARB GRIN2A PTRH2 LBR TOLLIP FXYD1 UBE2R2 SERPINB1 ATP5MG APLP2 PPP1R35 GDPGP1 ATF1 CDK8
AMH EXTL1 PCOLCE RPL38 TMED2 TBCD TMEM54 GRIK3 EPHA2 TTPAL KLF16 MEA1 FMNL3 AGRN SNRPF RRP8 VPS26B WNT5B SOX3 PHF10 DYNC1I2 CEP170 PYCR1 NCAPD2 MARK2
DGKQ MACROD2 TBC1D24 PPP1R36 DYNLL1 MTCH2 RPS3 SOBP MIMS1 LIG3 GNRHR2 ARID5A NPTN ERCC5 GBP5 NBAS FAM120A2P MAK CHD9 UROD EMC6 ZNF124 PPP1R9A CPEB3 GNG2
PCSK7 DCC PPM1A ZNF638 CYCS BECN1 TPRN U2AF1L4 TMED10 HACD3 FARP2 PTPDC1 SRP72 LTAP1 GPR22 ZNRF2 CDV3 RBP7 ALDH4A1 MRPL51 PGM2L1 UBE4A YWHAG ARPP21 SYNRG
CNOT1 ARHGDIG RAB19 HDLBP FBXO16 MBD3 CUEDC2 NRSN1 TSLIG2 ZNF575 ACBD7 RNF112 ATP8B3 CABLES1 NEDD4 C1QC DEFB104B KRT1 BANK1 TIGD1L2 SYNJ2BP GLT1D1 MFSD12 ECM2 CKM
RIOK1 SNAPIN LRRC20 LYPLA2 STXBP1 NEUROD1 H3C4 HK2 TMEM14A STX5 MROH1 TMEM50B COA3 PRELP ERC2 CAPNS1 F5 NUMBL CRLF3 PARP10 PANK3 ASB3 SON RPS4X RUFY3
NMNAT3 MERTK CCDC102B RPS6KC1 INPP5J PPP6C SNX15 APLN DYNC2I2 RAD21L1 CNTNAP3 UNC45A FAM13B LAMTOR5 BMP2K VAT1L CEMIP2 PITPNA HIBADH TNFSF13 NUDT4 COMMD3 ART4 GEMIN2 TESC
SLC35A5 ATP5F1D PLK3 CCDC137 GREB1L RCAN1 STX10 HADHA COA6 CLIC1 LRFN2 INPP1 IL3RA KRT2 ATF7 ANO9 NUCB2 ATG14 GRINA C1R PABPC4 GLRX CKS1B ASXL1 KAT14
TMEM41B CENPE NFAT5 ZNF485 FOXP1 SMAD9 CPXM1 DNAJB5 EXOSC6 HK1 SNRNP48 CYTIP LAGE3 RP1 ZNF141 NUBPL HSD17B1 ZNF525 ABCC8 RYK L3MBTL2 SDCBP ANKRD20A2P XDH C19orf47
CCT5 TMBIM6 TOP2B TFE3 B3GALT1 MKI67 PSMB10 SRRM1 GORASP2 MAPK1IP1L APOA4 DLX1 TOR1A TSPAN13 SRP68 MTDH BCAT1 PDS5B ZCCHC7 ZNF112 ARMCX1 LMOD1 SCN4A TF EPC2
TNIP3 SLC6A15 IL1RAP MORC2 GATM CPEB1 LMAN2L MAN2B2 CNOT3 CHRM2 HEBP2 ICAM5 TOMM40 ACKR5 INPP4A MOSPD2 RIDA CALU ARSA DHCR7 SPI1 CFL2 NIPSNAP3A HMGB3 RGPD2
ISOC1 TMEM9 B4GALT5 TMEM123 RBP1 TXNDC5 ZFYVE9 DNAJB1 COG7 DCP1B CNKSR2 OR10G3 ATP6V1G2 ASB18 CSTF2 DUSP3 BMI1 KCTD7 ARHGAP45 DIS3L INTS15 LPIN2 RAD21 RPL5 ADISSP
ZNF442 LATS1 MPLKIP CALR OR2L2 ARSB NIPA2 COPS5 CPLX1 DENND6B MTHFD1L DHRS7 IGSF21 LRRC8C NPFFR2 TIMP2 VPS29 PYURF TESMIN BLTP1 PSME3 SNX8 KTN1-AS1 DPF1 HIGD1C
STK17A WASF1 PTPRZ1 METTL5 ADORA2A GNG10 CSNK1A1 XKR4 AK1 MSH3 RANBP2 ZBTB22 LIG4 YLPM1 CCT2 EIF3G MOCS1 PRKCA GGCT ASPHD1 CFLAR IK ZNF677 PLA2G1B UNG
DLGAP3 NIPAL4 ATP5PB CDH9 CHID1 BMP7 CACNA2D4 EIF5B MEF2A LL0XNC01-19D8 SH2D3C DHRS11 COX6B1 TMEM74 SOX9 MDC1 SLC17A5 MAP3K7 TMEM129 BORCS6 CCND2 RAB3A ZNF282 GBX1 CYGB
